Compounds and their targets, Probes & Drugs
Organism: Homo sapiens
Each line gives the genes, then the name.

HTR2A (antagonist; biochemical pActivity 7.25) -> LY108742
HTR2A (antagonist; biochemical pActivity 7.7) -> SERGOLEXOLE
HTR2A (antagonist; biochemical pActivity 7.9) -> LY215840
HTR2A (antagonist; biochemical pActivity 8.0); HTR2B (antagonist; biochemical pActivity 8.0) -> AMESERGIDE
HTR2A (antagonist; biochemical pActivity 8.55); HTR2B (antagonist; biochemical pActivity 10.05) -> BF-1
HTR2A (antagonist; biochemical pActivity 9.1; cellular pActivity 9.41); HTR6 (antagonist; biochemical pActivity 9.8; cellular pActivity 9.47) -> [11C]GSK215083
HTR2A (antagonist; biochemical pActivity 9.2); HTR2C (biochemical pActivity 8.48); HTR2B (antagonist; biochemical pActivity 7.91) -> LY86057
HTR2A (antagonist; drug target) -> IFERANSERIN
HTR2A (antagonist; drug target) -> SB-773812
HTR2A (biochemical pActivity 10.4); HTR2C (biochemical pActivity 10.7); HTR2B (biochemical pActivity 9.72) -> Bromo-DragonFLY (hydrochloride)
HTR2A (biochemical pActivity 11.0); DRD2 (biochemical pActivity 11.0) -> FK 1052
HTR2A (biochemical pActivity 4.12); HTR2B (biochemical pActivity 5.12) -> TG6-10-1
HTR2A (biochemical pActivity 4.25); HTR2B (biochemical pActivity 4.25); HTR2C (biochemical pActivity 4.25) -> PD178030
HTR2A (biochemical pActivity 4.75); HTR1A (biochemical pActivity 5.68) -> PD090021
HTR2A (biochemical pActivity 5.07); HTR2B (biochemical pActivity 5.07); HTR2C (biochemical pActivity 5.07) -> PD178822
HTR2A (biochemical pActivity 5.07); HTR2B (biochemical pActivity 5.07); HTR2C (biochemical pActivity 5.07) -> PD180085
HTR2A (biochemical pActivity 5.09); ADRA1A (biochemical pActivity 5.46); RPLA (inhibitor) -> CLINDAMYCIN
HTR2A (biochemical pActivity 5.12); HTR2C (biochemical pActivity 5.17); HTR2B (biochemical pActivity 5.2) -> PD180821
HTR2A (biochemical pActivity 5.22); HTR1A (biochemical pActivity 6.1) -> PD090573
HTR2A (biochemical pActivity 5.25); HTR1A (biochemical pActivity 5.12) -> PD090083
HTR2A (biochemical pActivity 5.31) -> PD089299
HTR2A (biochemical pActivity 5.32); HTR2B (biochemical pActivity 5.32); HTR2C (biochemical pActivity 5.32) -> PD241583
HTR2A (biochemical pActivity 5.33); HTR2B (biochemical pActivity 5.33); HTR2C (biochemical pActivity 5.33) -> PD178139
HTR2A (biochemical pActivity 5.41); HRH1 (biochemical pActivity 5.7); F2RL1 (agonist; biochemical pActivity 7.5; cellular pActivity 7.51) -> AC 264613
HTR2A (biochemical pActivity 5.45); HTR1A (cellular pActivity 5.6); HTR7 (cellular pActivity 6.47) -> PD092889
HTR2A (biochemical pActivity 5.49) -> PD089311
HTR2A (biochemical pActivity 5.55); HTR1A (biochemical pActivity 7.58) -> PD090577
HTR2A (biochemical pActivity 5.6) -> PD178948
HTR2A (biochemical pActivity 5.6); HTR6 (antagonist; biochemical pActivity 8.69; cellular pActivity 8.69; drug target) -> SUVN-502
HTR2A (biochemical pActivity 5.61); HTR2B (biochemical pActivity 5.61); HTR2C (biochemical pActivity 5.61) -> PD178949
HTR2A (biochemical pActivity 5.68); HTR1A (biochemical pActivity 5.56) -> PD090553
HTR2A (biochemical pActivity 5.68); HTR1A (biochemical pActivity 6.21) -> PD179969
HTR2A (biochemical pActivity 5.69); HTR1A (biochemical pActivity 5.37) -> PD089317
HTR2A (biochemical pActivity 5.7); SLC6A4 (biochemical pActivity 7.71); KCNH2 (biochemical pActivity 5.33) -> PD217219
HTR2A (biochemical pActivity 5.74); HTR1A (biochemical pActivity 6.7) -> PD090541
HTR2A (biochemical pActivity 5.83) -> DIMOXAMINE
HTR2A (biochemical pActivity 5.85); HTR2B (biochemical pActivity 5.85); HTR2C (biochemical pActivity 5.85) -> PD217675
HTR2A (biochemical pActivity 5.86) -> PD180525
HTR2A (biochemical pActivity 5.86); HTR1A (biochemical pActivity 7.51) -> PD090581
HTR2A (biochemical pActivity 5.9); HTR1A (biochemical pActivity 7.61) -> PD242132
